Disease: Usher syndrome
Species: Mus musculus
Database: Alliance of Genome Resources disease annotations
Description: A syndrome characterized by a combination of hearing loss and visual impairment.
Identifier: DOID:0050439
Synonyms: dystrophia retinae pigmentosa dysostosis syndrome; Graefe Usher syndrome; Hallgren syndrome; retinitis pigmentosa and congenital deafness; Usher's syndrome
Parent terms: is a autosomal recessive disease; is a sensorineural hearing loss; is a retinitis pigmentosa; is a syndrome; is a Deaf-Blind Disorders
Child terms with annotated genes: Usher syndrome type 1 (6); Usher syndrome type 2 (5); Usher syndrome type 3 (3)
Evidence codes: IEA electronic annotation

Associated genes (4):
- Clrn1 (clarin 1): implicated via orthology, IEA based on clrn1 (Dre)
- Arsg (arylsulfatase G): implicated via orthology, IEA based on ARSG (Hsa)
- Ush1c (USH1 protein network component harmonin): implicated via orthology, IEA based on USH1C (Hsa), ush1c (Dre)
- Ush2a (usherin): implicated via orthology, IEA based on USH2A (Hsa)

Further genes annotated to more specific terms (11):
Adgrv1, Cdh23, Espn, Hars1, Hars2, Myo7a, Pcdh15, Pdzd7, Slc4a7, Ush1g, Whrn
